Organism: Arabidopsis thaliana
Source: Gene Ontology annotations
Aspect: biological process
Evidence codes: IBA biological aspect of ancestor; IDA direct assay; IEA electronic annotation; IMP mutant phenotype; TAS traceable author statement

Genes annotated directly (15):
- SBE2.1: acts upstream of or within, IMP PMID:17028209 | involved in, IBA; IEA
- cwINV4 (cell wall invertase 4): acts upstream of or within, IMP PMID:19861655
- SEX4 (dual specificity protein phosphatase (DsPTP1) family protein): acts upstream of or within, IMP PMID:16513634; TAS PMID:16623901 | involved in, IMP PMID:19141707
- SWEETIE (HEAT repeat-containing protein): acts upstream of or within, IMP PMID:18452589
- AT1G42430 (inactive purple acid phosphatase-like protein): involved in, IMP PMID:34367195; IDA PMID:35665549; IBA; IEA
- AT3G55760 (uncharacterized protein): acts upstream of or within, IMP PMID:27207856 | involved in, IDA PMID:35665549; IBA
- KIN10 (SNF1 kinase homolog 10): involved in, IMP PMID:19211700
- TIC (time for coffee): acts upstream of or within, IMP PMID:23869666
- SBE2.2: acts upstream of or within, IMP PMID:17028209 | involved in, IBA; IEA
- SUS3 (sucrose synthase 3): acts upstream of or within, IMP PMID:20559653
- INV-E (alkaline/neutral invertase): acts upstream of or within, IMP PMID:18034262
- SS4: acts upstream of or within, IMP PMID:17217470
- PWD: acts upstream of or within, IMP PMID:15686522 | involved in, IBA
- PGI1 (phosphoglucose isomerase 1): acts upstream of or within, IMP PMID:10806248
- SUS2: acts upstream of or within, IMP PMID:20559653

Further genes annotated to more specific terms (50):
- RCP1 (root cap 1 (RCP1))
- APL4 (Glucose-1-phosphate adenylyltransferase family protein)
- SEX1 (Pyruvate phosphate dikinase, PEP/pyruvate binding domain-containing protein)
- FBP (Inositol monophosphatase family protein)
- APL1 (ADP glucose pyrophosphorylase large subunit 1)
- ISA3 (isoamylase 3)
- CT-BMY (chloroplast beta-amylase)
- AT4G32190 (Myosin heavy chain-related protein)
- DPE1 (disproportionating enzyme)
- SS2
- BMY3 (beta-amylase 3)
- AT1G06020 (pfkB-like carbohydrate kinase family protein)
- AMY3 (alpha-amylase-like 3)
- LDA (limit dextrinase)
- GBSS1 (UDP-Glycosyltransferase superfamily protein)
- DPE2 (disproportionating enzyme 2)
- PGM
- ISA1 (isoamylase 1)
- LSF1 (uncharacterized protein)
- AT2G31390 (pfkB-like carbohydrate kinase family protein)
- SS3
- BAM4 (beta-amylase 4)
- QQS
- MFP1 (MAR binding filament-like protein 1)
- APL3 (Glucose-1-phosphate adenylyltransferase family protein)
- APL2 (ADPGLC-PPase large subunit)
- AT1G50390 (pfkB-like carbohydrate kinase family protein)
- EMB2729 (Alpha amylase family protein)
- ABI4 (Integrase-type DNA-binding superfamily protein)
- APS2
- AT1G27070 (5'-AMP-activated protein kinase-like protein)
- SBPASE (sedoheptulose-bisphosphatase)
- AT5G39790
- AT3G59480 (pfkB-like carbohydrate kinase family protein)
- AT5G65685 (UDP-Glycosyltransferase superfamily protein)
- BAM2
- AT4G10260 (pfkB-like carbohydrate kinase family protein)
- DBE1 (debranching enzyme 1)
- AT5G03420 (5'-AMP-activated protein kinase-like protein)
- ADG1 (ADP glucose pyrophosphorylase 1)
- AT5G51830 (pfkB-like carbohydrate kinase family protein)
- LSF2 (dual specificity protein phosphatase (DsPTP1) family protein)
- BAM1
- AT1G06030 (pfkB-like carbohydrate kinase family protein)
- AT3G58560 (DNAse I-like superfamily protein)
- SS1
- BAM5 (beta-amylase 5)
- BAM6 (beta-amylase 6)
- ACLA-1 (ATP-citrate lyase A-1)
- AT1G66430 (pfkB-like carbohydrate kinase family protein)

GO term: starch metabolic process
The chemical reactions and pathways involving starch, the most important reserve polysaccharide in plants. It is a glucan consisting of two components, amylose and amylopectin, which are both glucose homopolymers. Starch is synthesized as a temporary storage form of carbon and can be catabolized to produce sucrose.
Identifier: GO:0005982
Synonyms: starch metabolism
Parent terms: is a glucan metabolic process
Child terms with annotated genes: starch catabolic process (22); starch biosynthetic process (36)
